RPL34
Homo sapiens, miEAA, miRTarBase mature

microRNAs (24):
- hsa-miR-760
- hsa-miR-8064
- hsa-miR-514b-5p
- hsa-miR-2276-3p
- hsa-miR-513c-5p
- hsa-miR-122-3p
- hsa-miR-6741-3p
- hsa-miR-149-5p
- hsa-miR-6840-3p
- hsa-miR-331-3p
- hsa-miR-6722-5p
- hsa-miR-4638-5p
- hsa-miR-4726-3p
- hsa-miR-4284
- hsa-miR-892b
- hsa-miR-1304-3p
- hsa-miR-6822-3p
- hsa-miR-6890-3p
- hsa-miR-1915-3p
- hsa-miR-1307-3p
- hsa-miR-7110-3p
- hsa-miR-6764-5p
- hsa-miR-1306-5p
- hsa-miR-8057
